# regulation of mitotic cell cycle

Organism: Aspergillus nidulans FGSC A4
Source: Gene Ontology annotations
Aspect: biological process
Evidence codes: IBA biological aspect of ancestor; IEA electronic annotation; IMP mutant phenotype

Any process that modulates the rate or extent of progress through the mitotic cell cycle.

Genes annotated directly (5):
- ANIA_02874 (uncharacterized protein): involved in, IBA
- ANIA_06978 (Ran guanyl-nucleotide exchange factor rcc1): involved in, IBA
- ANIA_07572 (protein kinase RIM15): involved in, IBA
- bimG: involved in, IBA; IEA
- pin1 (peptidylprolyl isomerase ESS1): acts upstream of or within, IMP PMID:15178679

Further genes annotated to more specific terms (62):
- ANIA_00103 (uncharacterized protein)
- ANIA_00302 (uncharacterized protein)
- ANIA_00556 (MRX complex nuclease subunit)
- ANIA_00696 (coiled-coil domain-containing protein MAD1)
- ANIA_00808 (Set1-mediated histone H3-K4 methylation subunit Swd1)
- ANIA_00844 (SDA1 family protein)
- ANIA_00872 (DNA replication initiation factor CDC45)
- ANIA_01535 (tetratricopeptide repeat protein)
- ANIA_01545 (protein phosphatase 2A regulatory subunit CDC55)
- ANIA_01759 (uncharacterized protein)
- ANIA_01779 (protein serine/threonine kinase activating protein nimO)
- ANIA_02130 (putative cell division control protein Cdc25)
- ANIA_02439 (protein sldB)
- ANIA_02511 (spindle checkpoint protein MAD2)
- ANIA_02927 (serine/threonine/tyrosine protein kinase MPS1)
- ANIA_02969 (replication factor C subunit 2)
- ANIA_03065 (calmodulin-dependent protein kinase cmkB)
- ANIA_03159 (Ras-GEF domain-containing protein)
- ANIA_03372 (protein scaA)
- ANIA_03450 (serine/threonine protein kinase CDC7)
- ANIA_03619 (MRX complex DNA-binding subunit)
- ANIA_03927 (inositol phosphosphingolipid phospholipase)
- ANIA_03946 (protein kinase sldA)
- ANIA_04085 (protein phosphatase 2A structural subunit TPD3)
- ANIA_04169 (putative telomere silencing protein Zds1)
- ANIA_04571 (uncharacterized protein)
- ANIA_04735 (putative anaphase-promoting complex subunit Apc5)
- ANIA_05494 (serine/threonine protein kinase chkA)
- ANIA_05495 (putative ubiquitin conjugating enzyme (UbcK))
- ANIA_05717 (nuclear import receptor PSE1)
- ANIA_05815 (aurora family serine/threonine-protein kinase)
- ANIA_05820 (cystathionine beta-synthase CYS4)
- ANIA_05822 (tyrosine protein kinase SWE1)
- ANIA_05881 (Nur1/Mug154 family protein)
- ANIA_06044 (cyclin-dependent serine/threonine protein kinase npkA)
- ANIA_06288 (protein mobA)
- ANIA_06616 (protein nuvG)
- ANIA_06878 (uncharacterized protein)
- ANIA_06896 (BRCT domain protein)
- ANIA_07563 (protein chkC)
- ANIA_07737 (serine/threonine protein kinase mek1)
- ANIA_08002 (anaphase promoting complex subunit CDC16)
- ANIA_08013 (anaphase promoting complex subunit CDC23)
- ANIA_08751 (serine/threonine-protein kinase sidB)
- ANIA_08876 (putative cell cycle checkpoint protein Rad17)
- ANIA_09413 (protein byrA)
- ANIA_09435 (uncharacterized protein)
- ANIA_09467 (protein phosphatase 2A regulatory subunit RTS1)
- ANIA_10088 (putative protein phosphatase PP1 regulatory subunit Sds22)
- ANIA_10307 (SH3 domain protein)
- ANIA_10394 (anaphase promoting complex subunit 11)
- ccr4
- cdcA (phosphoprotein phosphatase CDC14)
- mus81
- nimA
- nimE (B-type cyclin nimE)
- nimT (tyrosine protein phosphatase nimT)
- nimX (cyclin-dependent serine/threonine-protein kinase nimX)
- pbsA
- pkaA
- skpA (SCF ubiquitin ligase subunit skpA)
- ste20

Identifier: GO:0007346
Synonyms: mitotic cell cycle modulation; mitotic cell cycle regulation; modulation of mitotic cell cycle progression; regulation of mitotic cell cycle progression; regulation of progression through mitotic cell cycle
Parent terms: is a regulation of cell cycle
Regulates: regulates mitotic cell cycle
Child terms with annotated genes: regulation of mitotic nuclear division (22); negative regulation of mitotic cell cycle (38); positive regulation of mitotic cell cycle (23); regulation of cell cycle switching, mitotic to meiotic cell cycle (1); regulation of mitotic cell cycle phase transition (51); regulation of mitotic cell cycle DNA replication (1); regulation of mitotic spindle checkpoint (4); regulation of mitotic DNA damage checkpoint (1)
